# MBD6 (methyl-CpG binding domain protein 6)

Organism: Homo sapiens
Source: ChEA3 tissue library, all tissues
Content: genes co-expressed with the factor in samples of this tissue

Co-expressed genes (300):
NBEAL2, LENG8, FBRS, TYK2, GRK2, DNM2, CTDSP2, STAT6, ABCA7, TMEM259, LRCH4, TCIRG1, ARHGEF1, CTDSP1, FMNL1, NADK, CIC, ARAP1, ZMIZ2, ABTB1, TRAPPC14, SBNO2, EHBP1L1, WDTC1, PBX2,
MED25, GAK, PACS1, ATXN2L, ARHGAP4, ZDHHC18, ULK1, ARRB2, KMT2B, PRR12, ZNF865, EFHD2, RARA, SLC12A9, ANAPC2, RP11-206L10.2, LRP10, MLLT6, DENND4B, SRRM2, GNAI2, WAS, TNK2, FAM157A, ARHGAP27,
DCAF15, SUN2, GMIP, KDM6B, CLASRP, PPP1R12C, VASP, CRTC2, EML3, CSK, GNB2, ATG16L2, TNFRSF14, SNRNP70, MYO1F, MGRN1, TGFB1, INPPL1, NFAM1, STK40, RNF44, SF1, VSIR, ZSWIM8, HDAC10,
HDAC7, ADAM8, RXRA, FAM193B, PLCB2, MARK2, CCDC88B, OGFR, XPO6, MAN2C1, PARP10, ARHGAP45, SAP25, R3HDM4, ATP2A3, UPF1, MMP25, CSNK1G2, GRK6, SMAP2, MAP3K11, CSF3R, MINK1, ADGRE5, SHKBP1,
CNOT3, REXO1, SPI1, CFL1P3, RGL2, TEPSIN, PRKCD, YPEL3, CEACAM3, SRCAP, SIPA1, SH3BP1, LILRB3, TAF1C, DHX34, ELF4, SIN3B, ADGRG3, FPR1, SH2B1, HLA-B, AKNA, STXBP2, AP5B1, WASH2P,
GPSM3, ZNF316, MYO9B, ENGASE, SBF1, MYO15B, PXN, ATG2A, KDM2A, UNC13D, PPP6R1, CXCR1, SECTM1, RNF166, ZYX, APOBR, ARFGAP1, AKT1, TNRC18, UBALD2, PPP1R18, ITGAX, DOK3, NPEPL1, ERF,
PCNX3, HLA-C, CSF2RB, FAM53B, FBRSL1, ALOX5, NCF1B, OS9, MAPK8IP3, PTPN23, ARAP3, ARHGEF2, ZNF592, INO80E, PHC2, TMEM63A, MAU2, RASGRP4, FKBP8, ACIN1, CORO1A, TNFRSF10C, GGA1, NLRC5, SYMPK,
CLCN7, DGKQ, TFE3, PPP1R9B, WDR81, BCL6, FGD3, ARHGAP30, KLF13, TAOK2, OSBPL7, BCL3, SH3BP5L, DGKZ, KDM4B, CXCR2, MIB2, NCOR2, SEPTIN9, TMC6, HLA-A, INTS1, MBOAT7, STAT5B, CFP,
FRAT1, MAPKAPK2, MICAL1, IL17RA, MROH1, MCL1, LRRC25, LDB1, GLT1D1, MED15, RGS14, SH3GLB2, PRKACA, ATXN7L3, TRABD, SLC38A10, CICP14, USF2, P2RY13, TMEM127, CAMTA2, PIK3CD, RASGRP2, TLE5, CABIN1,
RIN3, SIGLEC5, NLRP1, FGR, SETD1B, SCAF1, BAG6, HCK, ABHD17A, ICAM3, ARHGAP9, LMF2, NCF1, MOB3A, DPEP2, BAZ2A, CHD3, RP4-669L17.8, TREML2, THEMIS2, PILRB, MAP3K3, RAB11B, PRRC2A, CYTH1,
TLR9, STRN4, SIRPB1, PRMT2IP, TNFRSF1A, DVL3, NDOR1, TUBGCP6, SYVN1, PRKD2, RAB35, GRINA, AP5Z1, ANKRD13D, SLC9A8, SF3A2, CPSF7, ATN1, PREX1, AC018755.18, HNRNPUL1, ARHGEF18, FLOT2, MEF2D, KDM5C,
DTX3, GSK3A, MOGS, HLA-E, KHNYN, MXD4, CAPN15, PNPLA6, RXRB, ANXA11, MLLT1, TRIM25, FURIN, SIDT2, NUMA1, CDC42SE1, NOP53, GAA, ELL, EVI2B, MAP2K7, BTBD2, SGSM2, DYSF, IGHVII-44-3
